Organism: Dictyostelium discoideum
Source: Gene Ontology annotations
Aspect: molecular function
Further genes annotated only to more specific terms: 1208
Evidence codes: IEA electronic annotation

Genes annotated directly (3):
- hao (hydroxyacid oxidase): enables, IEA
- myoD (class I myosin): enables, IEA
- myoB (class I myosin): enables, IEA

GO term: anion binding
Binding to an anion, a charged atom or group of atoms with a net negative charge.
Identifier: GO:0043168
Parent terms: is a ion binding
Child terms with annotated genes: inositol hexakisphosphate binding (4); phosphatidylserine binding (6); ATP binding (733); GTP binding (222); phosphatidylinositol-3,4,5-trisphosphate binding (26); FMN binding (17); phosphatidylinositol-5-phosphate binding (1); AMP binding (4); GDP binding (1); pyridoxal phosphate binding (40); cAMP binding (15); cGMP binding (2); thiamine pyrophosphate binding (5); phosphopantetheine binding (1); carboxylic acid binding (23); phosphatidylinositol binding (20); glutathione binding (3); ADP binding (4); flavin adenine dinucleotide binding (79); fructose-6-phosphate binding (2); phosphatidylinositol-4-phosphate binding (3); NADP+ binding (1); NADPH binding (5); NAD+ binding (6); NADH binding (1); inositol 1,4,5 trisphosphate binding (1); acyl-CoA binding (10); phosphatidylinositol bisphosphate binding (36)
